# trans-synaptic signaling

Organism: Homo sapiens
Source: Gene Ontology annotations
Aspect: biological process
Further genes annotated only to more specific terms: 375
Evidence codes: IEA electronic annotation

Cell-cell signaling in either direction across the synaptic cleft.

Genes annotated directly: involved in, IEA (4):
FGF22 IGSF11 PTPRD PTPRS

Identifier: GO:0099537
Parent terms: is a synaptic signaling
Child terms with annotated genes: anterograde trans-synaptic signaling (350); retrograde trans-synaptic signaling (8); trans-synaptic signaling by BDNF (3); trans-synaptic signaling by lipid (5); trans-synaptic signaling by soluble gas (1); trans-synaptic signaling by trans-synaptic complex (16); trans-synaptic signaling, modulating synaptic transmission (21)
